viral budding from plasma membrane
Gallus gallus, Gene Ontology annotations

A viral budding that starts with formation of a curvature in the host plasma membrane around which the virion particle assembles.

Identifier: GO:0046761
Synonyms: plasma membrane viral budding; virus budding from plasma membrane; virus budding from plasma membrane by viral capsid envelopment
Parent terms: is a non-lytic viral release; is a viral budding
Aspect: biological process
Evidence codes: IEA electronic annotation

Genes annotated directly: involved in, IEA (9):
VPS4A, CHMP4C, CHMP5, CHMP2B, CHMP2A, VPS4B, CHMP3, CHMP7, CHMP1B
